ZNF25
Homo sapiens, miEAA, miRTarBase mature

microRNAs (19):
- hsa-miR-129-5p
- hsa-miR-1301-3p
- hsa-miR-153-5p
- hsa-miR-181a-5p
- hsa-miR-3660
- hsa-miR-3680-3p
- hsa-miR-431-5p
- hsa-miR-450b-5p
- hsa-miR-4526
- hsa-miR-4662a-5p
- hsa-miR-4732-3p
- hsa-miR-4760-3p
- hsa-miR-489-3p
- hsa-miR-5047
- hsa-miR-507
- hsa-miR-557
- hsa-miR-6516-5p
- hsa-miR-7156-3p
- hsa-miR-7976
